sodium-independent organic anion transport
Homo sapiens, Gene Ontology annotations

The directed, sodium-independent, movement of organic anions into, out of or within a cell, or between cells, by means of some agent such as a transporter or pore.

Identifier: GO:0043252
Parent terms: is a transmembrane transport
Aspect: biological process
Evidence codes: IBA biological aspect of ancestor; IDA direct assay; IEA electronic annotation; TAS traceable author statement

Genes annotated directly (5):
- SLC22A6 (solute carrier family 22 member 6): involved in, IDA PMID:9887087; IEA
- SLC75A1 (solute carrier family 75 member 1): acts upstream of or within, IDA PMID:18638446 | involved in, IBA
- SLC22A9 (solute carrier family 22 member 9): involved in, IDA PMID:17393504
- SLC22A7 (solute carrier family 22 member 7): involved in, IEA
- SLC22A4 (solute carrier family 22 member 4): involved in, IEA

Genes annotated directly: involved in, IBA (6):
- SLCO1B3-SLCO1B7 (SLCO1B3-SLCO1B7 readthrough)
- SLCO1B7 (solute carrier organic anion transporter family member 1B7 (putative))
- SLCO1C1 (solute carrier organic anion transporter family member 1C1)
- SLCO4A1 (solute carrier organic anion transporter family member 4A1)
- SLCO5A1 (solute carrier organic anion transporter family member 5A1)
- SLCO6A1 (solute carrier organic anion transporter family member 6A1)

Genes annotated directly: involved in, TAS; IBA (7):
SLCO4C1, SLCO3A1, SLCO2B1, SLCO1A2, SLCO2A1, SLCO1B3, SLCO1B1
